Bacterial Botulinum toxin A (Bact botA)
Therapeutic Target Database, clinical trial target

Gene: Bact botA
Synonyms: botA
Class: Peptidase
Function: Inhibits acetylcholine release. The botulinum toxin binds with high affinity to peripheral neuronal presynaptic membrane to the secretory vesicle protein SV2. It binds directly to the largest luminal loop of SV2A, SV2B and SV2C. It is then internalized by receptor-mediated endocytosis. The C-terminus of the heavy chain (H) is responsible for the adherence of the toxin to the cell surface while the N-terminus mediates transport of the light chain from the endocytic vesicle to the cytosol. After translocation, the light chain (L) hydrolyzes the 197-Gln-|-Arg- 198 bond in SNAP-25, thereby blocking neurotransmitter release. Inhibition of acetylcholine release results in flaccid paralysis, with frequent heart or respiratory failure.

Drugs by highest clinical status
Phase 2: RT-001 (modulator)
Phase 1: XOMA-3AB
